MAP kinase kinase kinase kinase activity
Candidozyma auris, Gene Ontology annotations

Catalysis of the phosphorylation of serine and threonine residues in a mitogen-activated protein kinase kinase kinase (MAPKKK), resulting in activation of MAPKKK. MAPKKK signaling pathways relay, amplify and integrate signals from the plasma membrane to the nucleus in response to a diverse range of extracellular stimuli.

Identifier: GO:0008349
Synonyms: MAP4K activity; MAPKKKK
Parent terms: is a protein serine/threonine kinase activity
Aspect: molecular function
Evidence codes: IEA electronic annotation

Genes annotated directly (1):
- B9J08_005216: enables, IEA
